Compound: PD015743
Species: Homo sapiens
Database: Probes & Drugs

Targets (8):
- FGFR1 (fibroblast growth factor receptor 1): biochemical pActivity 4.53
- FGFR2 (fibroblast growth factor receptor 2): biochemical pActivity 4.53
- FGFR3 (fibroblast growth factor receptor 3): biochemical pActivity 4.53
- FGFR4 (fibroblast growth factor receptor 4): biochemical pActivity 4.53
- FLT3 (fms related receptor tyrosine kinase 3): biochemical pActivity 6.64
- KIT (KIT proto-oncogene, receptor tyrosine kinase): biochemical pActivity 7.3
- PDGFRA (platelet derived growth factor receptor alpha): biochemical pActivity 7.3
- PDGFRB (platelet derived growth factor receptor beta): inhibitor; biochemical pActivity 7.1; cellular pActivity 7.1
